Organism: Homo sapiens
Source: miEAA, NPInter precursor

microRNAs (1):
hsa-mir-194-2

microRNA set: NONHSAG014615
